Organism: Homo sapiens
Source: DSigDB
Evidence: approved drug, PubChem bioassay activity

Targets (2):
- OPRK1 (opioid receptor kappa 1)
- OPRM1 (opioid receptor mu 1): EC50 0.038 uM

Compound: DEZOCINE
